Organism: Saccharomyces cerevisiae S288C
Source: Gene Ontology annotations
Aspect: molecular function
Evidence codes: IDA direct assay; IEA electronic annotation

Genes annotated directly (1):
- ADH1 (alcohol dehydrogenase ADH1): enables, IDA PMID:12722185; IEA

GO term: methylglyoxal reductase (NADH) activity
Catalysis of the reaction: (R)-lactaldehyde + NAD+ = methylglyoxal + NADH + H+.
Identifier: GO:0019170
Synonyms: D-lactaldehyde dehydrogenase activity; methylglyoxal reductase (NADH-dependent) activity; methylglyoxal reductase activity
Parent terms: is a oxidoreductase activity, acting on the CH-OH group of donors, NAD or NADP as acceptor
